CSNK1D (casein kinase 1 delta)
Homo sapiens, KEA3, ARCHS4.coexp library

Content: genes co-expressed with the kinase across public RNA-seq samples

Co-expressed genes (300):
PNPLA6, SF3A2, ENGASE, ANAPC2, CIRBP, DNASE1L2, NELFB, LASP1, ACADVL, TYK2, RAB35, CNOT3, ERGIC1, FAM193B, LRFN4, FBRSL1, LENG8, TBC1D10B, PRKCSH, CPSF1, SREBF1, GNB1, SEC16A, TELO2, MARK2,
MGAT4B, RARA, TRIM41, PHC2, AKT1S1, NOP53, LRP10, NUCB1, SLC12A4, NPLOC4, DUS1L, ATN1, SRRT, JMJD8, DCAF15, MCRIP2, EFHD2, TCIRG1, MZF1, HDAC7, EXOC7, PRKACA, AKT1, FMNL1, SLC38A10,
CIMAP1B, REPIN1, ZSWIM8, MAPK8IP3, MAN2C1, MIDN, RNF44, KDM5C, RAPGEF1, PRR12, PPP1R12C, NTN3, SNRNP70, EME2, PKD1P1, STRN4, GNB2, USF2, CLCN7, LDB1, CAMTA2, RNF40, EML3, SZRD1, RTEL1-TNFRSF6B,
UBA1, RAB11FIP3, MAFK, OR6L2P, TRAF7, HSD17B1P1, DNAJC5, CACTIN, SBNO2, MAP3K11, ARHGEF18, HNRNPUL1, HNRNPL, CENPB, RAB5C, NHSL3, ERF, ZYX, ACP4, WFIKKN1, PRRC2B, BAZ2A, MED15, PRRC2A, EEF2,
RAVER1, STAT6, DNM2, SPSB2, PTOV1, SART1, MAP2K7, SLC25A10, SMCR8, PITPNM1, ABCA7, ZNF646, SBF1, RABL6, OGFR, TSSK5P, ULK1, NCOR2, XPO6, ARHGEF2, PIEZO1, ATP13A1, NBEAL2, RNF224, LRCH4,
NADK, SF3A1, PGAP6, ZNF865, ZNF316, ZBTB12, GIGYF1, MYH9, LZTR1, MBD6, USP19, KMT2D, SRRM2, PXN, FBRS, PTPN23, MGRN1, ARHGDIA, NEURL4, MOGS, SUN2, C1QTNF8, U2AF2, CANT1, SCRIB,
FUS, DENND4B, MXD4, TMEM259, GGA3, DMPK, ARAP1, SUPT6H, MINK1, MAZ, MLLT1, CSK, ZSWIM4, MAP2K2, XAB2, POM121, ZDHHC8, ZNF831, CARM1, GRK2, TEPSIN, HAGHL, SRCAP, TBC1D9B, MAP3K12,
TMEM184A, SEPTIN9, CLASRP, SH3GL1, SETD1A, P2RY11, TIGD5, PLXNB2, KHSRP, SLC4A2, KLF16, ARRDC1, SYMPK, PHRF1, ANKRD52, SH3GLB2, SMG5, APH1A, FBXL19, ILF3, NUMA1, PCNX3, ZBTB7B, BCL9L, NDOR1,
EHBP1L1, INTS1, SETD1B, KAZALD1, CSNK1G2, BRD2, TAOK2, ISY1-RAB43, RHOT2, INO80E, BAG6, MED25, ZMIZ2, CHMP4B, SF1, TSC2, IFFO1, RAB1B, PACS1, ZNF512B, GNAI2, ZNF276, FZR1, ACIN1, UBALD1,
CPSF7, MLLT6, ARFGAP1, TFE3, PPP1R18, HEXIM1, RNF225, DAZAP1, UBTF, SCAF1, GAK, ZNF446, GRK6, MAPKAPK2, STK11, CHPF2, RXRA, NOP9, ZC3H7B, ATXN2L, TAF1C, CLUH, PBX2, CTDSP1, PKN1,
ABHD17A, MTA1, SKI, SH3BP5L, MSLNL, HDAC10, KMT2B, NACC1, CHD3, RECQL4, INF2, CTDNEP1, CAPN15, LMF2, RAI1, PPP6R1, SLC16A3, GSK3A, PPP1R9B, MYO9B, LEMD2, TLE5, E4F1, ATXN7L3, RPTOR,
GLYR1, CLPTM1, HNRNPUL2-BSCL2, ARHGEF1, DOT1L, CCAR2, BTBD2, GGCX, SGSM2, LENEP, CHERP, UPF1, SLFNL1, GANAB, GRINA, FLII, SDF4, ZNF598, WDTC1, MAP7D1, MFSD12, INPPL1, REXO1, GLI4, TNRC18
